Caov-3
Homo sapiens, Enrichr library DepMap CRISPR GeneDependency CellLines 2023

Set type: genes whose CRISPR knockout reduces the fitness of a cancer cell line
Resource: https://depmap.org/

Genes (195):
ADSS2, AKIRIN1, APEX2, AQP10, AQP7, ARHGEF7, ATG9A, ATIC, ATP5MC2, BRAT1, BRCA2, BTAF1, CA5A, CAND1, CARM1, CCDC51, CCDC88B, CCNB1IP1, CCNC, CD101, CD5, CDC42SE1, CELF3, CFAP57, CHST8,
CHTF8, CILK1, CIT, CLDN19, COA7, COASY, COL9A1, CPAMD8, CREBBP, CTDNEP1, CUL2, CUL4B, CXCL1, DBNL, DDX43, DEFB115, DMRTA2, DPPA5, DRAP1, DSCC1, E2F1, ECM1, ENSA, FAAP24, FADD,
FAF2, FBLIM1, FERMT2, FOLH1, FPGS, FRG2C, GHRHR, GJA3, GJA8, GNPNAT1, GPAT2, GPI, GPR17, GPSM2, GZMH, H2AC21, HAO2, HAPLN2, HJV, HNRNPA1, HSD17B12, ILK, IMPDH2, INTS13, INTS14,
IPPK, ITGAV, KATNB1, KCND3, KCNS1, KDELR1, KHDC1L, KLF7, KNTC1, LCMT1, LENG8, LGALS9, LRRC37A3, LST1, LYSMD1, MARK2, MED24, MIX23, MKRN1, MMP15, MT2A, MTHFD1, NAA35, NACA2, NAMPT,
NANS, NCDN, NCOA4, NDE1, NFATC2IP, NFKBIE, NGF, NGLY1, NME2, NMNAT1, NR2C2AP, NUTM2A, OLFML3, OR2S2, OR4C46, OR4K1, PARS2, PC, PDCD5, PDZK1, PDZK1IP1, PFAS, PHF12, PI4KB, PITPNB,
PNKP, POC1A, PPCDC, PPP6C, PPP6R3, PRORP, PRUNE1, PTTG1, RAB10, RABIF, RASA4, RASGRP2, RBM10, RBPJL, RELA, RFC1, RFK, RNF168, RNF31, RPRD1B, RPRD2, S100A11, SCNM1, SELENBP1, SFTA2,
SLC25A5, SLC35G3, SMS, SOS1, SOWAHC, SPATA31A7, SSBP3, STARD7, STRIP1, SYT6, SYT7, TAF6L, TBC1D28, TEKT4, TFAP4, TGIF1, TIPE2, TKT, TM9SF4, TMEM230, TMEM61, TMSB10, TNNT2, TOR2A, TPK1,
TPM4, TRAF2, TRIM43, TSC2, UBA5, UNC50, UXS1, VAC14, VPS16, VPS37C, VPS4A, VPS4B, VTI1B, WDR48, WDR73, YJEFN3, ZC3H13, ZNF319, ZNF687, ZNRD2
